Set: PMC4070589-NIHMS573166-supplement-1.pdf-70-WNK3 WNK3
Species: Homo sapiens
Database: Enrichr library Rummagene kinases
Study: PMC4070589
Set type: gene sets mined from supplementary tables of open-access papers
Resource: https://rummagene.com/

Genes (59):
- ANKRD50 (ankyrin repeat domain 50)
- ARHGAP31 (Rho GTPase activating protein 31)
- ASPH (aspartate beta-hydroxylase)
- BRCA2 (BRCA2 DNA repair associated)
- CASP8AP2 (caspase 8 associated protein 2)
- CCDC185 (coiled-coil domain containing 185)
- CEP95 (centrosomal protein 95)
- CHD2 (chromodomain helicase DNA binding protein 2)
- CLTC (clathrin heavy chain)
- FAM135B (family with sequence similarity 135 member B)
- FAN1 (FANCD2 and FANCI associated nuclease 1)
- FBN2 (fibrillin 2)
- GDPD4 (glycerophosphodiester phosphodiesterase domain containing 4)
- GPC3 (glypican 3)
- GSTM1 (glutathione S-transferase mu 1)
- GSTM5 (glutathione S-transferase mu 5)
- H2AC4 (H2A clustered histone 4)
- H2AC8 (H2A clustered histone 8)
- HECTD1 (HECT domain E3 ubiquitin protein ligase 1)
- HMCN1 (hemicentin 1)
- HTRA1 (HtrA serine peptidase 1)
- KIAA1549 (KIAA1549)
- KLHL1 (kelch like family member 1)
- KMT2C (lysine methyltransferase 2C)
- LAMA2 (laminin subunit alpha 2)
- LAMA4 (laminin subunit alpha 4)
- LMNTD1 (lamin tail domain containing 1)
- MAGEC2 (MAGE family member C2)
- MAP2 (microtubule associated protein 2)
- MAP3K15 (mitogen-activated protein kinase kinase kinase 15)
- MKI67 (marker of proliferation Ki-67)
- MUC16 (mucin 16, cell surface associated)
- MUC17 (mucin 17, cell surface associated)
- MUC5B (mucin 5B, oligomeric mucus/gel-forming)
- MUC6 (mucin 6, oligomeric mucus/gel-forming (gene/pseudogene))
- NF1 (neurofibromin 1)
- NPAS4 (neuronal PAS domain protein 4)
- OBSCN (obscurin, cytoskeletal calmodulin and titin-interacting RhoGEF)
- PBRM1 (polybromo 1)
- PCDHA2 (protocadherin alpha 2)
- PCLO (piccolo presynaptic cytomatrix protein)
- PMS1 (PMS1 homolog 1, mismatch repair system component)
- PROX1 (prospero homeobox 1)
- PTCH1 (patched 1)
- PXN (paxillin)
- RLN1 (relaxin 1)
- RLN2 (relaxin 2)
- SAMD9L (sterile alpha motif domain containing 9 like)
- SEC14L3 (SEC14 like lipid binding 3)
- SYNE1 (spectrin repeat containing nuclear envelope protein 1)
- TFAP2B (transcription factor AP-2 beta)
- THSD7A (thrombospondin type 1 domain containing 7A)
- TP53 (tumor protein p53)
- TTN (titin)
- VIRMA (vir like m6A methyltransferase associated)
- ZFHX3 (zinc finger homeobox 3)
- ZNF429 (zinc finger protein 429)
- ZNF629 (zinc finger protein 629)
- ZNF750 (zinc finger protein 750)
